Organism: Caenorhabditis elegans
Source: Alliance of Genome Resources disease annotations
Evidence codes: IEA electronic annotation; IMP mutant phenotype

Associated genes (238):
- abt-2: marker via orthology, IEA based on Abca1 (Rno)
- acs-19: implicated via orthology, IEA based on AcCoAS (Dme)
- acy-3: implicated via orthology, IEA based on Adcy1 (Dme)
- adh-5: implicated via orthology, IEA based on Adh5 (Rno)
- aex-3 (MAP kinase-activating death domain protein): implicated, IMP (n2166) PMID:18397381
- age-1: implicated via orthology, IEA based on Pi3K92E (Dme)
- akt-1: implicated via orthology, IEA based on Akt (Dme)
- akt-2: implicated via orthology, IEA based on Akt (Dme)
- alh-1: implicated via orthology, IEA based on ALDH2 (Hsa)
- alh-2 (Aldehyde dehydrogenase domain-containing protein): implicated via orthology, IEA based on ALDH2 (Hsa)
- aly-1: implicated via orthology, IEA based on Ref1 (Dme)
- aly-2: implicated via orthology, IEA based on Ref1 (Dme)
- aly-3: implicated via orthology, IEA based on Ref1 (Dme)
- amx-2: implicated via orthology, IEA based on MAOA (Hsa)
- aph-2: marker via orthology, IEA based on Ncstn (Rno)
- apl-1: marker via orthology, IEA based on App (Rno)
- apr-1: marker via orthology, IEA based on APC2 (Hsa)
- arf-6: implicated via orthology, IEA based on Arf6 (Dme)
- asd-1: implicated via orthology, IEA based on RBFOX1 (Hsa)
- bbs-1: implicated, IMP (ok1111) PMID:22574115
- C02D5.4: implicated via orthology, IEA based on GstO1 (Dme)
- cbp-1 (Protein cbp-1): implicated via orthology, IEA based on nej (Dme) | marker via orthology, IEA based on Crebbp (Rno), Ep300 (Rno)
- cdc-5L: implicated via orthology, IEA based on Cdc5 (Dme)
- ced-10: implicated via orthology, IEA based on Rac1 (Dme)
- ced-3: marker via orthology, IEA based on Casp3 (Rno), Casp8 (Rno)
- cku-80: implicated via orthology, IEA based on Ku80 (Dme)
- cpl-1 (Cathepsin L-like): implicated via orthology, IEA based on CtsL1 (Dme)
- csp-3: marker via orthology, IEA based on Casp8 (Rno)
- ctbp-1: implicated, IMP (eg613) PMID:22574115
- ctl-1: marker via orthology, IEA based on Cat (Rno)
- ctl-2: marker via orthology, IEA based on Cat (Rno)
- ctl-3: marker via orthology, IEA based on Cat (Rno)
- cyp-14A1: marker via orthology, IEA based on Cyp2e1 (Rno)
- cyp-14A2: marker via orthology, IEA based on Cyp2e1 (Rno)
- cyp-14A4: marker via orthology, IEA based on Cyp2e1 (Rno)
- cyp-14A5: marker via orthology, IEA based on Cyp2e1 (Rno)
- cyp-23A1: marker via orthology, IEA based on CYP2E1 (Hsa), Cyp2e1 (Rno)
- cyp-33A1: marker via orthology, IEA based on CYP2E1 (Hsa), Cyp2e1 (Rno)
- cyp-33B1: marker via orthology, IEA based on CYP2E1 (Hsa), Cyp2e1 (Rno)
- cyp-33C1: marker via orthology, IEA based on CYP2E1 (Hsa), Cyp2e1 (Rno)
- cyp-33C11: marker via orthology, IEA based on CYP2E1 (Hsa), Cyp2e1 (Rno)
- cyp-33C12: marker via orthology, IEA based on CYP2E1 (Hsa), Cyp2e1 (Rno)
- cyp-33C2: marker via orthology, IEA based on CYP2E1 (Hsa), Cyp2e1 (Rno)
- cyp-33C3 (CYtochrome P450 family): marker via orthology, IEA based on CYP2E1 (Hsa), Cyp2e1 (Rno)
- cyp-33C4: marker via orthology, IEA based on CYP2E1 (Hsa), Cyp2e1 (Rno)
- cyp-33C5: marker via orthology, IEA based on CYP2E1 (Hsa), Cyp2e1 (Rno)
- cyp-33C6: marker via orthology, IEA based on CYP2E1 (Hsa), Cyp2e1 (Rno)
- cyp-33C7: marker via orthology, IEA based on CYP2E1 (Hsa), Cyp2e1 (Rno)
- cyp-33C8: marker via orthology, IEA based on CYP2E1 (Hsa), Cyp2e1 (Rno)
- cyp-33C9: marker via orthology, IEA based on CYP2E1 (Hsa), Cyp2e1 (Rno)
- cyp-33D1: marker via orthology, IEA based on CYP2E1 (Hsa)
- cyp-33D3: marker via orthology, IEA based on CYP2E1 (Hsa)
- cyp-33E1: marker via orthology, IEA based on CYP2E1 (Hsa), Cyp2e1 (Rno)
- cyp-33E2: marker via orthology, IEA based on CYP2E1 (Hsa), Cyp2e1 (Rno)
- cyp-34A1: marker via orthology, IEA based on CYP2E1 (Hsa), Cyp2e1 (Rno)
- cyp-34A10 (CYtochrome P450 family): marker via orthology, IEA based on CYP2E1 (Hsa), Cyp2e1 (Rno)
- cyp-34A2: marker via orthology, IEA based on CYP2E1 (Hsa), Cyp2e1 (Rno)
- cyp-34A5: marker via orthology, IEA based on CYP2E1 (Hsa), Cyp2e1 (Rno)
- cyp-34A6: marker via orthology, IEA based on CYP2E1 (Hsa), Cyp2e1 (Rno)
- cyp-34A7: marker via orthology, IEA based on CYP2E1 (Hsa), Cyp2e1 (Rno)
- cyp-34A8: marker via orthology, IEA based on CYP2E1 (Hsa), Cyp2e1 (Rno)
- cyp-34A9 (CYtochrome P450 family): marker via orthology, IEA based on CYP2E1 (Hsa), Cyp2e1 (Rno)
- cyp-35A1: marker via orthology, IEA based on CYP2E1 (Hsa), Cyp2e1 (Rno)
- cyp-35A2: marker via orthology, IEA based on CYP2E1 (Hsa), Cyp2e1 (Rno)
- cyp-35A3: marker via orthology, IEA based on CYP2E1 (Hsa), Cyp2e1 (Rno)
- cyp-35A4: marker via orthology, IEA based on CYP2E1 (Hsa), Cyp2e1 (Rno)
- cyp-35A5: marker via orthology, IEA based on CYP2E1 (Hsa), Cyp2e1 (Rno)
- cyp-35B1 (CYtochrome P450 family): marker via orthology, IEA based on CYP2E1 (Hsa), Cyp2e1 (Rno)
- cyp-35B2: marker via orthology, IEA based on CYP2E1 (Hsa), Cyp2e1 (Rno)
- cyp-35B3: marker via orthology, IEA based on CYP2E1 (Hsa), Cyp2e1 (Rno)
- cyp-35C1: marker via orthology, IEA based on CYP2E1 (Hsa), Cyp2e1 (Rno)
- cyp-35D1: marker via orthology, IEA based on CYP2E1 (Hsa), Cyp2e1 (Rno)
- cyp-36A1 (putative cytochrome P450 CYP36A1): marker via orthology, IEA based on CYP2E1 (Hsa), Cyp2e1 (Rno)
- cyp-44A1 (putative cytochrome P450 CYP44): marker via orthology, IEA based on CYP27B1 (Hsa)
- dach-1: marker via orthology, IEA based on CYP2E1 (Hsa), Cyp2e1 (Rno)
- daf-9: marker via orthology, IEA based on Cyp2e1 (Rno)
- dagl-2: marker via orthology, IEA based on Dagla (Rno), Daglb (Rno)
- ddx-17: implicated via orthology, IEA based on Rm62 (Dme)
- dop-1: implicated via orthology, IEA based on Dop1R1 (Dme)
- dop-3: implicated via orthology, IEA based on Dop2R (Dme)
- dop-4: implicated, IMP (ok1321) PMID:24681782
- dpff-1: implicated, IMP (tm4287) PMID:25713357
- eat-6: implicated, IMP (eg200) PMID:25342716
- efa-6 (Exchange factor for Arf-6): implicated via orthology, IEA based on Efa6 (Dme)
- egl-3: implicated, IMP (ok979) PMID:19535903
- eps-8: implicated via orthology, IEA based on aru (Dme)
- ercc-1: marker via orthology, IEA based on Ercc1 (Rno)
- exc-4: implicated, IMP (rh133) PMID:22239914
- exl-1 (Chloride intracellular channel exl-1): implicated, IMP (ok857) PMID:22239914
- F53E2.2: implicated via orthology, IEA based on tsr (Dme)
- F56A4.3: implicated via orthology, IEA based on GSTP1 (Hsa)
- F56A4.4: implicated via orthology, IEA based on GSTP1 (Hsa)
- faah-1: implicated via orthology, IEA based on Faah (Rno)
- faah-2: implicated via orthology, IEA based on Faah (Rno)
- faah-3: implicated via orthology, IEA based on Faah (Rno)
- faah-4: implicated via orthology, IEA based on Faah (Rno)
- faah-5: implicated via orthology, IEA based on Faah (Rno)
- faah-6: implicated via orthology, IEA based on Faah (Rno)
- fat-1: implicated, IMP (wa9) PMID:25162400
- fat-3: implicated, IMP (wa22) PMID:25162400
- fat-4: implicated, IMP (wa14) PMID:25162400
- fdps-1: marker via orthology, IEA based on Fdps (Rno)
- fox-1: implicated via orthology, IEA based on RBFOX1 (Hsa)
- gab-1: implicated via orthology, IEA based on GABRB3 (Hsa)
- gap-3: implicated via orthology, IEA based on vap (Dme)
- gar-3: marker via orthology, IEA based on Chrm5 (Rno)
- gas-1: implicated, IMP (fc21) PMID:12711920
- gbb-2: implicated via orthology, IEA based on GABBR2 (Hsa)
- gck-2: implicated via orthology, IEA based on hppy (Dme)
- glb-14: marker via orthology, IEA based on MB (Hsa)
- glb-34: marker via orthology, IEA based on MB (Hsa)
- glp-1: implicated via orthology, IEA based on N (Dme)
- glr-1: marker via orthology, IEA based on Gria1 (Rno), Gria2 (Rno)
- glr-2: marker via orthology, IEA based on Gria1 (Rno), Gria2 (Rno)
- glr-3: marker via orthology, IEA based on Gria1 (Rno), Gria2 (Rno)
- glt-1: marker via orthology, IEA based on Slc1a2 (Rno)
- glt-3: marker via orthology, IEA based on Slc1a2 (Rno)
- glt-5: marker via orthology, IEA based on Slc1a2 (Rno)
- glt-6: marker via orthology, IEA based on Slc1a2 (Rno)
- glt-7: marker via orthology, IEA based on Slc1a2 (Rno)
- grk-1: implicated via orthology, IEA based on Gprk2 (Dme)
- gst-1: implicated via orthology, IEA based on GSTP1 (Hsa)
- gst-10: implicated via orthology, IEA based on GSTP1 (Hsa)
- gst-23: implicated via orthology, IEA based on GSTP1 (Hsa)
- gst-25: implicated via orthology, IEA based on GSTP1 (Hsa)
- gst-41: implicated via orthology, IEA based on GSTP1 (Hsa)
- gst-44: implicated via orthology, IEA based on GstO1 (Dme)
- gsto-2: implicated via orthology, IEA based on GstO1 (Dme)
- gsto-3: implicated via orthology, IEA based on GstO1 (Dme)
- H18N23.2: implicated via orthology, IEA based on Gbs-70E (Dme)
- ham-3: implicated, IMP (tm3309) PMID:25713357
- hda-1: implicated via orthology, IEA based on Hdac2 (Rno)
- hda-3: implicated via orthology, IEA based on Hdac2 (Rno)
- hmg-1.2: marker via orthology, IEA based on HMGB1 (Hsa); IEA based on Hmgb1 (Rno)
- ifa-1: marker via orthology, IEA based on Gfap (Rno)
- ifa-3: marker via orthology, IEA based on Gfap (Rno)
- irk-1 (Inward rectifier potassium channel irk-1): implicated via orthology, IEA based on KCNJ6 (Hsa)
- irk-2: implicated via orthology, IEA based on KCNJ6 (Hsa)
- irk-3: implicated via orthology, IEA based on KCNJ6 (Hsa)
- jkk-1: implicated, IMP (km2) PMID:38928105
- jmjc-1: implicated via orthology, IEA based on NO66 (Dme)
- jmjd-2: implicated via orthology, IEA based on Kdm4B (Dme)
- jnk-1: implicated via orthology, IEA based on Mapk8 (Rno) | implicated, IMP (gk7) PMID:38928105
- K03B8.6: marker via orthology, IEA based on Mmp9 (Rno)
- kcnl-1: marker via orthology, IEA based on Kcnn2 (Rno)
- kcnl-2: marker via orthology, IEA based on Kcnn2 (Rno)
- kcnl-3: marker via orthology, IEA based on Kcnn2 (Rno)
- kcnl-4: marker via orthology, IEA based on Kcnn2 (Rno)
- kin-1: implicated via orthology, IEA based on Pka-C1 (Dme)
- lag-1: implicated via orthology, IEA based on Su(H) (Dme)
- let-23: implicated via orthology, IEA based on Egfr (Dme)
- let-526: implicated, IMP PMID:25713357
- let-756: implicated via orthology, IEA based on Fgf2 (Rno)
- lgc-10: implicated via orthology, IEA based on HTR3B (Hsa)
- lgc-11: implicated via orthology, IEA based on HTR3B (Hsa)
- lgc-12: implicated via orthology, IEA based on HTR3B (Hsa)
- lgc-13: implicated via orthology, IEA based on HTR3B (Hsa)
- lgc-16: implicated via orthology, IEA based on HTR3B (Hsa)
- lgc-36: implicated via orthology, IEA based on GABRA2 (Hsa)
- lgc-37: implicated via orthology, IEA based on GABRA2 (Hsa)
- lgc-5: implicated via orthology, IEA based on HTR3B (Hsa)
- lin-12: implicated via orthology, IEA based on N (Dme)
- lin-42: marker via orthology, IEA based on Per1 (Rno), Per2 (Rno), Per3 (Rno)
- lrp-2: marker via orthology, IEA based on Lrp1 (Rno)
- mcm-5 (DNA replication licensing factor mcm-5): marker via orthology, IEA based on Mcm5 (Rno)
- mel-32: implicated via orthology, IEA based on Shmt (Dme)
- mgl-2: implicated via orthology, IEA based on Grm5 (Rno); IEA based on GRM5 (Hsa) | marker via orthology, IEA based on Grm5 (Rno)
- mml-1: implicated via orthology, IEA based on Mondo (Dme)
- mod-5: implicated via orthology, IEA based on SLC6A4 (Hsa)
- mpk-1: marker via orthology, IEA based on Mapk1 (Rno), Mapk3 (Rno)
- nape-1: marker via orthology, IEA based on Napepld (Rno)
- nape-2: marker via orthology, IEA based on Napepld (Rno)
- ncam-1: marker via orthology, IEA based on Ncam1 (Rno)
- nhr-49: implicated, IMP (ok2165) PMID:22574115; IMP (gk405) PMID:22574115
- nmr-1: implicated via orthology, IEA based on GRIN1 (Hsa)
- nmr-2: implicated via orthology, IEA based on GRIN2B (Hsa) | marker via orthology, IEA based on Grin2a (Rno), Grin2b (Rno)
- npr-1: implicated, IMP (n1353) PMID:15182714
- npr-11: marker via orthology, IEA based on Npy1r (Rno) | implicated via orthology, IEA based on NPFR (Dme)
- npr-12: marker via orthology, IEA based on Npy1r (Rno) | implicated via orthology, IEA based on NPFR (Dme)
- npr-24: implicated via orthology, IEA based on OPRK1 (Hsa); IEA based on OPRD1 (Hsa), OPRK1 (Hsa), OPRM1 (Hsa), Oprd1 (Rno), Oprl1 (R | marker via orthology, IEA based on Oprd1 (Rno), Oprk1 (Rno)
- npr-28: implicated via orthology, IEA based on OPRD1 (Hsa), OPRK1 (Hsa), OPRM1 (Hsa); IEA based on OPRK1 (Hsa)
- npr-32: implicated via orthology, IEA based on OPRK1 (Hsa)
- npr-8: implicated via orthology, IEA based on NPFR (Dme) | marker via orthology, IEA based on Npy5r (Rno)
- nsy-1: implicated, IMP (ok593) PMID:38928105
- ntr-1: implicated via orthology, IEA based on OXTR (Hsa)
- ntr-2: implicated via orthology, IEA based on OXTR (Hsa)
- pag-3: implicated, IMP (n3098) PMID:22574115
- pbrm-1: implicated, IMP (ok843) PMID:25713357
- pcdr-1: implicated via orthology, IEA based on DopEcR (Dme)
- pdk-1: implicated via orthology, IEA based on Pdk1 (Dme)
- phf-10: implicated, IMP PMID:25713357
- pkc-1: implicated via orthology, IEA based on Pkc98E (Dme)
- pkc-2: implicated via orthology, IEA based on Pkc53E (Dme)
- praf-3 (PRA1 family protein): implicated via orthology, IEA based on Jwa (Dme)
- rab-3 (Ras-related protein Rab-3): implicated, IMP (js49) PMID:18397381
- rac-2: implicated via orthology, IEA based on Rac1 (Dme)
- rbr-2 (Lysine-specific demethylase rbr-2): implicated via orthology, IEA based on Kdm5 (Dme)
- rom-1: implicated via orthology, IEA based on rho (Dme)
- rpl-18A: marker via orthology, IEA based on Rpl18a (Rno)
- rsr-2: implicated via orthology, IEA based on Srrm234 (Dme)
- rsu-1: implicated via orthology, IEA based on ics (Dme)
- sbp-1: implicated, IMP (ep79) PMID:22574115 | marker via orthology, IEA based on Srebf2 (Rno)
- seb-3: implicated, IMP (tm1848) PMID:22853648
- ser-1: implicated via orthology, IEA based on Htr2a (Rno), Htr2c (Rno) | marker via orthology, IEA based on Htr2a (Rno)
- ser-2: implicated via orthology, IEA based on Htr1a (Rno)
- ser-4: implicated via orthology, IEA based on HTR1B (Hsa); IEA based on HTR1B (Hsa), Htr1a (Rno)
- ser-7: implicated via orthology, IEA based on HTR7 (Hsa)
- sir-2.1: implicated, IMP (ok434) PMID:22574115 | implicated via orthology, IEA based on Sirt1 (Dme)
- slo-1: implicated, IMP (eg142) PMID:14675531; IMP (eg73) PMID:14675531; IMP (eg24) PMID:14675531; 2 more | implicated via orthology, IEA based on slo (Dme)
- sod-1: marker via orthology, IEA based on Sod1 (Rno)
- sod-5: marker via orthology, IEA based on Sod1 (Rno)
- sox-2: marker via orthology, IEA based on Sox2 (Rno)
- sph-1: marker via orthology, IEA based on Syp (Rno)
- swsn-1: implicated, IMP PMID:25713357
- swsn-2.2: implicated, IMP (tm3395) PMID:25713357
- swsn-3: implicated, IMP (tm3647) PMID:25713357
- swsn-4: implicated, IMP (os13) PMID:25713357
- swsn-6: implicated, IMP PMID:25713357
- swsn-7: implicated, IMP (gk1041) PMID:25713357
- swsn-9: implicated, IMP (ok1354) PMID:25713357
- tbh-1: implicated via orthology, IEA based on DBH (Hsa), Tbh (Dme)
- tim-1: implicated via orthology, IEA based on TIMELESS (Hsa)
- tol-1: marker via orthology, IEA based on Tlr4 (Rno)
- tph-1 (Biopterin-dependent aromatic amino acid hydroxylase family profile domain-containing protein): implicated, IMP (mg280) PMID:19614755 | implicated via orthology, IEA based on TPH1 (Hsa), TPH2 (Hsa) | marker via orthology, IEA based on TPH2 (Hsa), Tph2 (Rno)
- unc-13: implicated via orthology, IEA based on unc-13 (Dme)
- unc-18: implicated, IMP (md1401) PMID:18923141
- unc-25: implicated, IMP (n2569) PMID:25342716; IMP (sa94) PMID:25342716
- unc-38 (Acetylcholine receptor subunit alpha-type unc-38): implicated via orthology, IEA based on CHRNA6 (Hsa)
- unc-47: implicated, IMP (gk192) PMID:25342716
- unc-63: implicated, IMP (gk234) PMID:25342716; IMP (x13) PMID:25342716
- unc-68: implicated via orthology, IEA based on RyR (Dme)
- unc-79: implicated, IMP PMID:8749805
- utx-1: implicated via orthology, IEA based on Utx (Dme)
- Y45G12C.3: implicated via orthology, IEA based on GSTP1 (Hsa)
- Y62E10A.13: implicated via orthology, IEA based on aay (Dme)
- zmp-2: marker via orthology, IEA based on Mmp9 (Rno)
- zmp-3 (Matrix metalloproteinase-C): marker via orthology, IEA based on Mmp9 (Rno)
- zmp-5: marker via orthology, IEA based on Mmp2 (Rno)

Disease: alcohol use disorder
A substance abuse that involves the recurring use of alcoholic beverages despite negative consequences.
Identifier: DOID:1574
Synonyms: alcohol abuse; chronic alcoholic intoxication; ethanol abuse
Parent terms: is a substance abuse; is a Alcohol-Related Disorders
